Transcription factor: SOX2 (SRY-box transcription factor 2)
Species: Homo sapiens
Database: ChEA3 tissue library, brain
Content: genes co-expressed with the factor in samples of this tissue

Co-expressed genes (300):
YBX1 RPL10A RPL36 RGMA NES RPL22 RPL11 RPL7A RPL35 TCF3 RPS13 POU3F2 CTB-63M22.1 RPL17 RPL12 RPS20 RPS17 RPL24 RPS21 RPL13 RPL35A RPL28 RPL13A ANP32B TTYH1
RPS2 RPS23 NACA RPS8 NOP53 RPS24 RPL27 RPL38 RPS16 RPL32 HNRNPM LMNB1 RP11-621K7.1 MSI1 RPL18 RPS12 RPS26 FGFBP3 AC010970.2 IGF2BP1 RPL37A BTF3 RPL17-C18orf32 RPL30 RPL14
RANBP1 ZFP36L1 ZNF90 RPLP0P2 RPS25 HMGN1 RPS10 RPL19 RP11-36C20.1 AC018738.2 RP11-864N7.2 LRIG1 DEK AC006386.1 AC012005.1 RPS6 DEFB4A AC016739.2 UBQLN4P2 SNRPF BPIFB6 FAM110A RPL6 RP11-452G18.2 RPLP2
IGDCC3 HES4 TMEM174 H3-3A CTC-461H2.2 RPS7 TMA7 OR51D1 NACA4P RPSA CTB-60E11.12 AF254982.2 KIR3DP1 OR51S1 OR4X1 RP11-56P9.5 RPL23 PABPN1 RP11-962G15.2 CLUHP8 RPL37 SMARCD1 IGLV4-3 CLUHP2 OR6Y1
OR10Z1 SLC7A15P OR10H3 HNRNPD CTD-2564P9.3 RPS19 CTC-327F10.1 CDY20P OR10G9 OR6N1 RPL26 NOTCH1 GAMTP2 RP11-813B8.1 AC062016.3 OR10G2 CH507-254M2.5 MAS1LP2 WBP1LP5 CEACAM18 OR51G1 FAU IGHV1OR21-1 OR9G9 RP11-52M17.1
OR4B1 HES5 OR10J9P OR51P1P OR11J2P RPS26P24 OR4D11 CTD-2522B17.8 MAS1LP1 SERBP1 OR51G2 RPS29 BSNDP4 OR10A7 OR6U2P OR2T7 OR4D8P GAPDHP56 CH507-236L23.4 OR4F14P BPY2 BPY2B BPY2C OR52J2P RP11-1360M22.10
OR4F8P RP11-210L7.1 RP11-691N7.6 OR51L1 OR52K1 KIR3DL1 OR2G2 RP11-795A2.2 RP11-48L13.1 RP11-294C11.1 PRAMEF32P OR10G4 HYAL6P OR13C7 RPL23A XTBD1P3 TAS2R60 OR52P2P OR52M2P IGKV2-23 OR4C46 IGKV2D-14 OR4K14 RP11-93O14.1 OR4F1P
RP11-323C15.1 OR4H6P RP11-314A20.1 RAF1P1 OR6J1 RBM22P13 AC171558.2 SOX3 COL11A2P1 RP11-60C6.6 RP11-234P3.2 RP11-23A22.1 FECHP1 RP11-173M1.3 MAS1L RP11-11A9.1 OR9G3P AC006262.11 OR5D15P OR4A41P AC002523.1 FAM166AP2 UBE2I OR10R3P CDY1B
RP11-603B24.6 OR5L2 RP11-1081L13.5 OR4C1P NUCLEOLIN RPL31 RP11-384D10.1 IGKV2-40 OR1S1 TRBV23OR9-2 GS1-69O6.1 KIR2DL3 OR1I1 OR51A7 DTX4 OR5A2 OR4N5 RP11-212J19.1 OR9G1 OR9I1 MAGEB6B RP4-801G22.3 PRAMEF10 OR5AR1 OR4K4P
PTBP1 SLC20A1P2 IRX3 OR4A11P IGLV8-61 RP1-276J11.3 RP4-810F7.1 AC006499.6 SNRPFP4 SMR3A OR10R2 RP11-174E22.2 IGKV2OR2-10 OR10G5P RPS28 OR4X2 IGHV3-52 IGHV1OR15-9 IGKV3-7 CD1B RP11-25D10.1 RP11-359P18.8 IGHV8-51-1 IGKV1-37 OR9I3P
RPS27P18 OR4Q3 CH507-154B10.3 OR4K17 KRT127P OR4A9P OR5M9 OR2A15P MTCYBP20 RP11-285A15.1 RP11-294C11.8 TAAR2 IGKV1D-35 AC006499.5 RPP40P2 AC006499.3 OR1E3 RP11-294C11.9 OR5M14P RP11-505K1.1 OR4A42P OR2AS2P RP6-14C6.3 KRTAP26-1 GU182352.1
OR5M5P OR6S1 IGHV3-75 OR11K2P OR2T27 IL6RP1 OR4K13 ASH2LP1 OR2G3 RP11-241N4.2 CLUHP1 OR4D2 RP11-404F10.5 IGHV3-63 RP11-480D4.5 RP11-633G11.1 AARS1P1 ILF3 RP11-140I16.2 PTMA SAGE3P RP11-747I9.1 AC008984.7 HNRNPAB OR51H2P
